Clostridium phage phi CD119: curated Gene Ontology annotations
Source: UniProt-GOA
Evidence codes: ISS sequence or structural similarity

host cell cytoplasm (cellular component, GO:0030430)
- xkdK (Tail sheath protein): located in, ISS
